GO term: male sex determination
Species: Macaca mulatta
Database: Gene Ontology annotations
Description: The specification of male sex of an individual organism.
Identifier: GO:0030238
Parent terms: is a sex determination; part of multicellular organism development
Child terms with annotated genes: male germ-line sex determination (1)
Aspect: biological process
Evidence codes: IBA biological aspect of ancestor; IEA electronic annotation

Genes annotated directly (3):
- SRY (sex determining region Y): involved in, IEA; IBA
- SIX4 (SIX homeobox 4): involved in, IEA
- NR5A1 (nuclear receptor subfamily 5 group A member 1): involved in, IEA

Further genes annotated to more specific terms (1):
- SOX9 (SRY-box transcription factor 9)
